Organism: Homo sapiens
Source: miEAA, miRBase Seed family mature

microRNAs (1):
- hsa-miR-8060

microRNA set: CAUGAAG
